Gene set: abnormal motor nerve conduction velocity
Species: Homo sapiens
Database: Harmonizome dataset HPO Gene-Disease Associations
Link: http://compbio.charite.de/hpoweb/showterm?id=HP:0040131
Set type: phenotype
Association: gene-phenotype associations by mapping disease genes to disease phenotypes
Measurement: association by data aggregation

Genes (30):
- AARS1 (alanyl-tRNA synthetase 1)
- ATXN1 (ataxin 1)
- CCT5 (chaperonin containing TCP1 subunit 5)
- CTDP1 (CTD phosphatase 1)
- DCAF8 (DDB1 and CUL4 associated factor 8)
- DYNC1H1 (dynein cytoplasmic 1 heavy chain 1)
- EGR2 (early growth response 2)
- FGD4 (FYVE, RhoGEF and PH domain containing 4)
- GDAP1 (ganglioside induced differentiation associated protein 1)
- GJB1 (gap junction protein beta 1)
- GJC2 (gap junction protein gamma 2)
- HK1 (hexokinase 1)
- HSPB1 (heat shock protein family B (small) member 1)
- HYCC1 (hyccin PI4KA lipid kinase complex subunit 1)
- KIF1B (kinesin family member 1B)
- LITAF (lipopolysaccharide induced TNF factor)
- LMNA (lamin A/C)
- MED25 (mediator complex subunit 25)
- MFN2 (mitofusin 2)
- MPZ (myelin protein zero)
- MTMR2 (myotubularin related protein 2)
- NALCN (sodium leak channel, non-selective)
- NEFL (neurofilament light chain)
- PMP22 (peripheral myelin protein 22)
- PRX (periaxin)
- RAB7A (RAB7A, member RAS oncogene family)
- SBF2 (SET binding factor 2)
- SETX (senataxin)
- SH3TC2 (SH3 domain and tetratricopeptide repeats 2)
- SLC12A6 (solute carrier family 12 member 6)
